Organism: Homo sapiens
Source: Enrichr library GlyGen Glycosylated Proteins 2022
Set type: proteins carrying a glycan
Resource: https://www.glygen.org/

Genes (109):
ACE2 ADA2 ADAM17 ADAMDEC1 ADGRF5 AGT AHSG AMBP ANPEP APOB APOD APOH ART4 ATRN AZGP1 BGN BTN1A1 C1R CAT CD109 CD163 CD276 CD44 CD59 CETP
CFH CLU CNTN4 COL6A2 COL6A3 CP CPN2 DCN EFNB2 EGFR EPCAM ERAP2 ESAM F10 F8 FBN1 FGFR1 FGL2 FLNB FMOD FN1 FOLR1 GGT1 GGTLC1 GGTLC2
GPNMB HP HPX IFNAR2 IL6ST ITGA2 ITGAX ITIH4 KIF5B KNG1 LAMA2 LAMA4 LAMC1 LAMP1 LAMP2 LGALS3BP LPA LRG1 LRP1 LRP2 LTF LUM LYVE1 MET MFAP4
MGAM MMRN1 MPO NAV2 NEO1 NRCAM OGN ORM1 ORM2 PIGR PIP PRELP PTGDS PTPRC PTPRK PTPRM RASGRF1 RBM44 SCG3 SEMA3F SEMA4D SERPINA1 SERPINA3 SERPINA5 SERPINA6
SLC3A2 SPARC SVEP1 TF THBS1 TMEM87A TREML2 UMOD VTN

Set: G59536GA
